Organism: Homo sapiens
Source: Probes & Drugs

Targets (6):
- KMT2A (lysine methyltransferase 2A): biochemical pActivity 4.75
- MEN1 (menin 1): biochemical pActivity 4.75
- NPC1 (NPC intracellular cholesterol transporter 1): biochemical pActivity 6.0
- PKM (pyruvate kinase M1/2): biochemical pActivity 4.5
- RAB9A (RAB9A, member RAS oncogene family): biochemical pActivity 6.35
- RORC (RAR related orphan receptor C): biochemical pActivity 4.6

Compound: PD228661
